# negative regulation of epithelium regeneration

Organism: Sus scrofa
Source: Gene Ontology annotations
Aspect: biological process
Evidence codes: IEA electronic annotation

Any process that stops, prevents or reduces the frequency, rate or extent of epithelium regeneration.

Genes annotated directly (1):
- DUSP10 (dual specificity phosphatase 10): involved in, IEA

Identifier: GO:1905042
Synonyms: down regulation of epithelium regeneration; down regulation of regeneration of epithelium; down-regulation of epithelium regeneration; down-regulation of regeneration of epithelium; downregulation of epithelium regeneration; downregulation of regeneration of epithelium
Parent terms: is a negative regulation of developmental growth; is a regulation of epithelium regeneration
Regulates: negatively regulates epithelium regeneration
